# syndromic X-linked intellectual disability Hedera type

Organism: Rattus norvegicus
Source: Rat Genome Database disease ontology annotations
Evidence codes: ISO sequence orthology

A syndromic X-linked intellectual disability characterized by mild to moderate mental retardation and epilepsy that has material basis in mutation in the ATP6AP2 gene on chromosome Xp11.

Genes annotated directly (2):
- Atp6ap2 (ATPase H+ transporting accessory protein 2): ISO from CTD; ISO from OMIM; ISO from ClinVar PMID:15746149
- Arx (aristaless related homeobox): ISO PMID:12177367; ISO PMID:19605412

Identifier: DOID:0060806
Synonyms: MRXE; MRXSH; syndromic X-linked intellectual developmental disorder, Hedera type; syndromic X-linked mental retardation, Hedera type; X-linked mental retardation with epilepsy
Parent terms: is a syndromic X-linked intellectual disability; is a epilepsy
